Organism: Xenopus tropicalis
Source: Gene Ontology annotations
Aspect: biological process
Evidence codes: IBA biological aspect of ancestor

Genes annotated directly (1):
- uso1 (USO1 vesicle transport factor): involved in, IBA

GO term: obsolete Golgi vesicle docking
OBSOLETE. The initial attachment of a Golgi transport vesicle membrane to a target membrane, mediated by proteins protruding from the membrane of the Golgi vesicle and the target membrane.
Identifier: GO:0048211
